PCNA (Homo sapiens): relations recorded in curated interaction databases (part 1 of 2)

PCNA interacts with AAR2 (BioGRID) [PMID 28515276]; ABL1 (BioGRID) [PMID 22238610]; ACACA (IntAct) [PMID 26030842]; ACAD8 (IntAct) [PMID 26030842]; ACBD3 (IntAct) [PMID 26030842]; ACLY (BioGRID) [PMID 35831314]; ACOT1 (IntAct/BioGRID) [PMID 26496610]; ACTC1 (BioGRID) [PMID 30890647]; ACTN3 (IntAct) [PMID 26030842]; ADH1B (IntAct) [PMID 26030842]; ADSS1 (IntAct) [PMID 26030842]; ADSS2 (BioGRID) [PMID 27684187]; AHCY (IntAct) [PMID 28877994]; AICDA (BioGRID) [PMID 21255825]; AIRE (BioGRID) [PMID 20085707]; AK1 (IntAct) [PMID 26030842]; AK2 (IntAct) [PMID 26030842]; AKR7A2 (IntAct/BioGRID) [PMID 26496610]; ALDH2 (IntAct) [PMID 26030842]; ALDH5A1 (IntAct) [PMID 26030842]; ALDOA (IntAct/BioGRID) [PMID 20849852]; ALPK2 (IntAct) [PMID 26030842]; ANG (IntAct) [PMID 28777577]; ANK3 (IntAct/BioGRID) [PMID 26496610]; ANKRD55 (BioGRID) [PMID 31620119].
PCNA interacts with ANXA2 (IntAct/BioGRID) [PMID 12171929, 20849852, 26030842]; AP2M1 (BioGRID) [PMID 35831314]; AP3D1 (IntAct) [PMID 26030842]; APC (BioGRID) [PMID 21664290]; APEH (IntAct) [PMID 26030842]; APEX1 (BioGRID/HPRD) [PMID 11601988]; APEX2 (BIND/IntAct/BioGRID/HPRD) [PMID 11376153, 26030842]; AQP1 (IntAct) [PMID 26030842]; ARHGAP11A (BioGRID) [PMID 32203420]; ARHGAP23 (BioGRID) [PMID 32203420]; ARHGAP31 (IntAct/BioGRID) [PMID 32203420]; ARHGAP39 (BioGRID) [PMID 32203420]; ARHGDIA (BioGRID) [PMID 26344197]; ARL10 (BioGRID) [PMID 35844135]; ARMCX3 (IntAct) [PMID 26030842]; ASB8 (BioGRID) [PMID 24337577]; ASXL1 (BioGRID) [PMID 36180891]; ASXL2 (BioGRID) [PMID 36180891]; ATAD5 (IntAct/BioGRID) [PMID 20147293, 26496610]; ATF1 (BioGRID) [PMID 25192599]; ATF2 (IntAct/BioGRID) [PMID 22304920]; ATM (BioGRID) [PMID 22362778]; ATP1A2 (IntAct) [PMID 26030842]; ATP1B3 (IntAct) [PMID 26030842]; ATP2A2 (IntAct) [PMID 26030842].
PCNA interacts with ATRX (IntAct/BioGRID) [PMID 24651726, 29937341]; B2M (IntAct) [PMID 23527218, 26030842]; B4GALT7 (IntAct/BioGRID) [PMID 26496610]; BABAM1 (BioGRID) [PMID 22939629]; BAG1 (BioGRID) [PMID 34428256]; BAP1 (BioGRID) [PMID 35446349]; BARD1 (IntAct) [PMID 10477523]; BAZ1B (BIND/BioGRID/HPRD) [PMID 15543136]; BIRC3 (BioGRID) [PMID 30948266]; BLTP3A (IntAct/BioGRID) [PMID 26496610]; BMI1 (IntAct) [PMID 34316702]; BRCA1 (BioGRID) [PMID 25184681, 26831064]; BRCA2 (IntAct/BioGRID) [PMID 22293751]; BRD4 (BioGRID) [PMID 32416067, 35987950]; BRD7 (BioGRID) [PMID 30940648]; C10orf71 (IntAct) [PMID 26030842]; CA2 (IntAct/BioGRID) [PMID 20849852]; CACNA1S (IntAct) [PMID 26030842]; CALM2 (IntAct) [PMID 26030842]; CALR (BioGRID) [PMID 26344197]; CALU (IntAct/BioGRID) [PMID 22863883, 26030842]; CAMK2B (IntAct) [PMID 26030842]; CAMK2G (IntAct) [PMID 26030842]; CAPNS1 (IntAct) [PMID 26030842]; CARM1 (BioGRID) [PMID 35831314].
PCNA interacts with CASQ1 (IntAct) [PMID 26030842]; CAT (IntAct) [PMID 26030842]; CBX1 (BioGRID) [PMID 22617335]; CCAR1 (BioGRID) [PMID 26344197]; CCDC106 (IntAct) [PMID 26030842]; CCDC6 (BioGRID) [PMID 35831314]; CCDC80 (IntAct) [PMID 26030842]; CCDC97 (IntAct) [PMID 26030842]; CCL2 (BioGRID) [PMID 21383955]; CCNA2 (IntAct/DIP/BioGRID) [PMID 10930425, 12853968, 26186194, 28514442, 33961781]; CCNB1 (IntAct/BioGRID/HPRD) [PMID 7903056, 8101826, 11559705, 28514442, 33961781]; CCND1 (IntAct/BioGRID/HPRD) [PMID 7903056, 7908906, 8101826, 15681588, 21654808, 33961781 and 1 more]; CCND2 (BioGRID) [PMID 33961781]; CCND3 (BioGRID) [PMID 7908906, 33961781]; CCNE1 (IntAct/BioGRID) [PMID 26186194, 28514442, 33961781]; CCNE2 (IntAct/BioGRID) [PMID 26186194, 28514442, 33961781]; CCNF (BioGRID) [PMID 33729478, 36114006]; CCNO (DIP/BioGRID/HPRD) [PMID 10393198, 12171929]; CD74 (IntAct/BioGRID) [PMID 30833792]; CDAN1 (DIP) [PMID 8861913, 9305916, 10930425, 11682605]; CDC20 (BioGRID) [PMID 26811472]; CDC25C (BioGRID) [PMID 11559705, 11896603]; CDC27 (BioGRID) [PMID 21700221]; CDC42EP2 (IntAct) [PMID 26030842]; CDC42EP4 (IntAct) [PMID 26030842].
PCNA interacts with CDC45 (DIP/BioGRID) [PMID 21149733, 26344197]; CDC6 (BioGRID) [PMID 9566895]; CDC73 (BioGRID) [PMID 27462432]; CDK1 (BioGRID/HPRD) [PMID 7949095, 11559705, 33961781]; CDK2 (IntAct/DIP/BioGRID/HPRD) [PMID 7903056, 8101826, 9545286, 10930425, 12361598, 21319273 and 6 more]; CDK4 (IntAct/BioGRID/HPRD) [PMID 8101826, 8259215, 11254741, 15681588, 33961781, 35831314]; CDK5 (BioGRID/HPRD) [PMID 9545286, 11254741, 33961781]; CDK6 (BioGRID/HPRD) [PMID 9667749, 33961781]; CDK7 (BioGRID) [PMID 36042349]; CDKN1A (BIND/IntAct/DIP/BioGRID/HPRD) [PMID 7780738, 7911228, 7915843, 8101826, 8647134, 8662825 and 55 more]; CDKN1C (IntAct/BioGRID/HPRD) [PMID 9465025, 22634751]; CDKN2A (IntAct/BioGRID) [PMID 17955473]; CDT1 (IntAct/BioGRID) [PMID 16362051, 16407242, 16407252, 16482215, 16861906, 18162579 and 6 more]; CFTR (IntAct) [PMID 29924966, 31324722, 36012204]; CHAF1A (IntAct/BioGRID/HPRD) [PMID 10648606, 15327775, 15805117, 16826239, 17065558, 19822659 and 2 more]; CHAF1B (BioGRID) [PMID 22939629, 26344197]; CHEK1 (BioGRID) [PMID 18448427]; CHFR (BioGRID) [PMID 19182791]; CHMP3 (IntAct) [PMID 26030842]; CHTF18 (BioGRID/HPRD) [PMID 12171929, 12766176, 24958773, 26344197, 35831314]; CLIC3 (BIND) [PMID 12520008]; CLSPN (BioGRID/HPRD) [PMID 17274954, 18451105]; CMTM5 (IntAct/BioGRID) [PMID 32296183]; CMTM6 (BioGRID) [PMID 35304440]; COA7 (BioGRID) [PMID 35831314].
PCNA interacts with COPS3 (BioGRID) [PMID 35831314]; COX8A (IntAct) [PMID 26030842]; CPOX (BioGRID) [PMID 35831314]; CREB3L2 (IntAct) [PMID 26030842]; CREBBP (BioGRID) [PMID 24939902]; CRTC3 (IntAct) [PMID 26030842]; CRYAB (IntAct) [PMID 26030842]; CSNK1A1 (IntAct) [PMID 26030842]; CSTF1 (IntAct) [PMID 10477523]; CTNNB1 (BioGRID) [PMID 27684187]; CTTN (IntAct) [PMID 28877994]; CUL1 (IntAct/BioGRID) [PMID 21145461]; CUL2 (IntAct/BioGRID) [PMID 21145461]; CUL3 (IntAct/BioGRID) [PMID 21145461, 35563538]; CUL4A (BioGRID) [PMID 16861890, 16964240, 22692198, 35799276]; CUL4B (BioGRID) [PMID 16861890]; CUL5 (IntAct/BioGRID) [PMID 21145461]; CUL7 (BioGRID) [PMID 24711643]; CUX1 (BioGRID) [PMID 35831314]; CYB5R3 (IntAct) [PMID 26030842]; CYC1 (IntAct) [PMID 26030842]; CYFIP1 (IntAct/BioGRID) [PMID 26496610]; CYLD (BioGRID) [PMID 27591049]; DCAF11 (IntAct) [PMID 26030842]; DCAF8 (BioGRID) [PMID 32703400].
PCNA interacts with DCLRE1A (BioGRID) [PMID 20385554, 35271311]; DCTPP1 (BioGRID) [PMID 22863883]; DDB1 (BioGRID) [PMID 16964240]; DDB2 (BioGRID) [PMID 29262658]; DDIT4L (IntAct) [PMID 26030842]; DDRGK1 (BioGRID) [PMID 32807901]; DDX11 (IntAct/BioGRID) [PMID 18499658, 32705708]; DDX17 (BIND/IntAct) [PMID 12171929, 26030842]; DDX5 (IntAct) [PMID 26030842]; DDX50 (IntAct) [PMID 26030842]; DGCR8 (BioGRID) [PMID 34188037]; DHRS4L2 (IntAct) [PMID 26030842]; DHX15 (BioGRID) [PMID 22863883]; DHX9 (BioGRID/HPRD) [PMID 11254741, 12171929]; DMAP1 (BioGRID) [PMID 19845771]; DNAJC3 (BioGRID) [PMID 35831314]; DNAJC9 (BioGRID) [PMID 35831314]; DNMT1 (BIND/IntAct/BioGRID/HPRD) [PMID 9302295, 10888872, 12171929, 12354094, 20613874, 20940144 and 6 more]; DNTT (BioGRID/HPRD) [PMID 11554927]; DNTTIP2 (HPRD) [PMID 12786946]; DONSON (BioGRID) [PMID 28191891]; DRG1 (IntAct) [PMID 26030842]; DSCC1 (BIND/BioGRID/HPRD) [PMID 12171929, 12766176, 35831314]; DSN1 (IntAct/BioGRID) [PMID 26496610]; DTL (BioGRID) [PMID 16861906, 20129063, 21725088, 25154416, 29424068, 30301766 and 1 more].
PCNA interacts with DUSP13A (IntAct) [PMID 26030842]; E2F3 (BioGRID) [PMID 22157815]; ECH1 (IntAct) [PMID 26030842]; ECSCR (IntAct) [PMID 26030842]; EDNRB (IntAct) [PMID 26030842]; EEA1 (IntAct/BioGRID) [PMID 26496610]; EEF1A1 (IntAct/BioGRID) [PMID 20849852, 26030842]; EEF1D (IntAct) [PMID 26030842]; EGFR (BioGRID) [PMID 17115032]; EGLN2 (IntAct) [PMID 26030842]; EGLN3 (BioGRID) [PMID 26972000]; EHMT2 (BioGRID) [PMID 35831314]; EID1 (IntAct) [PMID 26030842]; EIF1B (IntAct) [PMID 17353931]; EIF3F (IntAct) [PMID 26030842]; EIF4H (IntAct) [PMID 26030842]; ELMO3 (IntAct/BioGRID) [PMID 26496610]; ELOB (BioGRID) [PMID 35831314]; ELP3 (BioGRID) [PMID 19834596]; EMC4 (IntAct/BioGRID) [PMID 26030842, 27342126]; ENO1 (IntAct/BioGRID) [PMID 20849852]; EP300 (BioGRID/HPRD) [PMID 11268218, 12937166, 14988403, 18263614, 24939902, 33742100 and 1 more]; EPB41 (IntAct) [PMID 17353931]; ERCC5 (DIP/BioGRID/HPRD) [PMID 9305916, 10408173]; ERCC6 (BioGRID) [PMID 20541997, 31722399].
PCNA interacts with ERCC8 (BioGRID) [PMID 22902626]; ERI3 (IntAct) [PMID 26030842]; ERMAP (IntAct) [PMID 26030842]; ERRFI1 (BioGRID) [PMID 20351267]; ESCO2 (BioGRID) [PMID 30779731]; EWSR1 (BioGRID) [PMID 24999758]; EXO1 (BIND/BioGRID) [PMID 14676842, 15225546, 20970388, 25833945]; EXOC3 (IntAct) [PMID 26030842]; EXOC4 (IntAct) [PMID 26030842]; EZH2 (BioGRID) [PMID 27634302, 36517590]; FAM13A (IntAct/BioGRID) [PMID 26496610]; FAN1 (BioGRID) [PMID 20603015, 29051491]; FANCA (BioGRID) [PMID 20937699]; FANCD2 (BioGRID) [PMID 19704162, 25893307, 31180492]; FANCE (BioGRID) [PMID 20937699]; FANCL (BioGRID) [PMID 20937699, 30456385]; FANCM (IntAct/BioGRID) [PMID 26825464, 28514442, 33961781]; FAS (BioGRID) [PMID 34917906]; FBH1 (BioGRID) [PMID 23677613]; FBXO43 (BioGRID) [PMID 34645483]; FBXO6 (BioGRID) [PMID 22268729]; FCER1G (IntAct) [PMID 31585087]; FEN1 (BIND/IntAct/DIP/BioGRID) [PMID 8668533, 8876181, 9178907, 9305916, 9545252, 9705499 and 29 more]; FGD5 (BioGRID) [PMID 32203420]; FHIP2B (IntAct) [PMID 34882091].
PCNA interacts with FHL5 (IntAct) [PMID 26030842]; FHOD1 (IntAct) [PMID 26030842]; FIBP (IntAct/BioGRID) [PMID 26496610]; FILIP1L (IntAct) [PMID 26030842]; FLOT1 (IntAct) [PMID 26030842]; FN1 (IntAct/BioGRID) [PMID 19738201]; FOXN3 (IntAct) [PMID 26030842]; FOXO3 (BioGRID) [PMID 22451935]; FSCN1 (IntAct) [PMID 20603015]; FTSJ1 (IntAct) [PMID 17353931]; FUNDC2 (IntAct) [PMID 26030842]; FUS (BioGRID) [PMID 25192599]; FZR1 (BioGRID) [PMID 33306668]; G3BP1 (BioGRID) [PMID 26777405]; G6PC3 (IntAct) [PMID 26030842]; GADD45A (BIND/IntAct/DIP/BioGRID/HPRD) [PMID 7478510, 7784094, 7973727, 9178907, 9705499, 10828065 and 7 more]; GADD45B (BIND/HPRD) [PMID 10828065, 12124778]; GADD45G (BIND/DIP/BioGRID/HPRD) [PMID 10455148, 11022036, 12124778]; GAPDH (IntAct/BioGRID) [PMID 20849852]; GATB (IntAct) [PMID 26030842]; GBA2 (IntAct) [PMID 26030842]; GCK (BioGRID) [PMID 20849852]; GLUL (IntAct) [PMID 26030842]; GNPDA1 (BioGRID) [PMID 22863883]; GNS (IntAct) [PMID 26030842].
PCNA interacts with GOLGA1 (IntAct/BioGRID) [PMID 26496610]; GOLGA2 (IntAct) [PMID 26030842]; GPBP1 (IntAct) [PMID 26030842]; GPD1 (IntAct) [PMID 26030842]; GPI (BioGRID) [PMID 20849852]; GPR108 (IntAct) [PMID 26030842]; GRHPR (IntAct) [PMID 26030842]; GRWD1 (BioGRID) [PMID 29991511]; GSN (IntAct) [PMID 26030842]; GSPT1 (IntAct) [PMID 26030842]; GTF3C5 (IntAct) [PMID 26030842]; GTF3C6 (IntAct) [PMID 26030842]; GUCD1 (IntAct) [PMID 26030842]; H2AZ2 (BioGRID) [PMID 22863883]; H2BC21 (BioGRID) [PMID 35271311]; H2BC3 (BioGRID) [PMID 27248496]; H3C1 (BioGRID) [PMID 26527279, 33029857]; H3C10 (BioGRID) [PMID 26527279, 33029857]; H3C11 (BioGRID) [PMID 26527279, 33029857]; H3C12 (BioGRID) [PMID 26527279, 33029857]; H3C13 (BioGRID) [PMID 22387026]; H3C14 (BioGRID) [PMID 22387026]; H3C15 (BioGRID) [PMID 22387026]; H3C2 (BioGRID) [PMID 26527279, 33029857]; H3C3 (BioGRID) [PMID 26527279, 33029857].
PCNA interacts with H3C4 (BioGRID) [PMID 26527279, 33029857]; H3C6 (BioGRID) [PMID 26527279, 33029857]; H3C7 (BioGRID) [PMID 26527279, 33029857]; H3C8 (BioGRID) [PMID 26527279, 33029857]; H4C1 (DIP/BioGRID) [PMID 26751069, 27248496]; H4C11 (DIP/BioGRID) [PMID 26751069, 27248496]; H4C12 (DIP/BioGRID) [PMID 26751069, 27248496]; H4C13 (DIP/BioGRID) [PMID 26751069, 27248496]; H4C14 (DIP/BioGRID) [PMID 26751069, 27248496]; H4C15 (DIP/BioGRID) [PMID 26751069, 27248496]; H4C16 (DIP/BioGRID) [PMID 26751069, 27248496]; H4C2 (DIP/BioGRID) [PMID 26751069, 27248496]; H4C3 (DIP/BioGRID) [PMID 26751069, 27248496]; H4C4 (DIP/BioGRID) [PMID 26751069, 27248496]; H4C5 (DIP/BioGRID) [PMID 26751069, 27248496]; H4C6 (DIP/BioGRID) [PMID 26751069, 27248496]; H4C8 (DIP/BioGRID) [PMID 26751069, 27248496]; H4C9 (DIP/BioGRID) [PMID 26751069, 27248496]; HAGH (IntAct) [PMID 26030842]; HDAC1 (BioGRID/HPRD) [PMID 11929879, 14988403]; HDAC5 (BioGRID) [PMID 21081666]; HDAC6 (BioGRID) [PMID 23703321, 35676659]; HDLBP (BioGRID) [PMID 36244648]; HECW2 (BioGRID) [PMID 29753763]; HERC4 (BioGRID) [PMID 22863883].
PCNA interacts with HEXA (BioGRID) [PMID 22863883]; HEXIM1 (BioGRID) [PMID 29845934]; HIF1AN (BioGRID) [PMID 26972000]; HK1 (BioGRID) [PMID 22863883]; HLA-B (IntAct) [PMID 17353931]; HLA-C (IntAct) [PMID 17353931]; HLTF (IntAct/DIP/BioGRID/HPRD) [PMID 18316726, 18719106, 22904075, 26350214, 28924044, 30696947 and 2 more]; HMGB1 (IntAct) [PMID 26030842]; HMGN1 (BioGRID) [PMID 35831314]; HNRNPF (IntAct) [PMID 26030842]; HNRNPH3 (IntAct) [PMID 26030842]; HOOK2 (IntAct) [PMID 34882091]; HOOK3 (BioGRID) [PMID 28718761]; HSCB (IntAct/BioGRID) [PMID 24606901, 28380382]; HSD17B10 (IntAct) [PMID 26030842]; HSF1 (BioGRID) [PMID 36339263]; HSP90B1 (BioGRID) [PMID 22939629]; HSPA8 (IntAct/BioGRID) [PMID 26030842, 27684187, 32687490]; HSPB7 (IntAct) [PMID 26030842]; HTRA3 (IntAct) [PMID 29477555]; HUS1 (BioGRID) [PMID 11077446]; HUWE1 (BioGRID) [PMID 22203964, 25147182, 27146073]; IGF1R (BioGRID) [PMID 27684187, 28924044, 32701997]; IGFBP5 (IntAct) [PMID 26030842]; IKBKB (IntAct) [PMID 26030842].
PCNA interacts with IKBKE (IntAct) [PMID 17353931]; IMPDH2 (BioGRID) [PMID 35831314]; ING1 (DIP/BioGRID/HPRD) [PMID 11682605, 16288740, 35831314]; ING2 (IntAct/BioGRID) [PMID 19730436]; IRS2 (IntAct) [PMID 26030842]; ITCH (BioGRID) [PMID 26508657]; ITFG1 (BioGRID) [PMID 25437307]; ITGA7 (IntAct) [PMID 26030842]; JMJD6 (IntAct) [PMID 26030842]; JUN (IntAct) [PMID 25609649]; KAT5 (BioGRID) [PMID 21045206]; KAT6A (BioGRID) [PMID 36180891]; KATNIP (IntAct) [PMID 26714646]; KCNC4 (IntAct) [PMID 26030842]; KCTD10 (BioGRID) [PMID 19125419]; KCTD13 (BIND/BioGRID/HPRD) [PMID 11593007]; KDM5C (BioGRID) [PMID 21996408]; KHDRBS3 (IntAct) [PMID 26030842]; KIN (BioGRID) [PMID 15831485]; KLF16 (IntAct/BioGRID) [PMID 35140242]; KLF8 (IntAct/BioGRID) [PMID 35140242]; KLHL41 (IntAct) [PMID 26030842]; KMT5A (BioGRID) [PMID 18166648, 18319261, 21035370, 22556262, 26666832, 27462463]; KPNA1 (IntAct) [PMID 26030842]; KPNA2 (BioGRID) [PMID 35831314].
PCNA interacts with KPNA5 (IntAct) [PMID 25158218]; KPNB1 (IntAct) [PMID 26030842]; KREMEN1 (IntAct) [PMID 26030842]; KRT7 (IntAct/BioGRID) [PMID 20849852]; L3MBTL1 (IntAct/DIP/BioGRID) [PMID 21149733]; LAMP2 (BioGRID) [PMID 22939629]; LAP3 (IntAct) [PMID 26030842]; LAPTM4B (IntAct) [PMID 26030842]; LDB3 (IntAct) [PMID 26030842]; LDHA (IntAct/BioGRID) [PMID 20849852, 26030842]; LGALS9 (BioGRID) [PMID 31995728]; LIG1 (BIND/BioGRID/HPRD) [PMID 9649448, 12171929, 24958773, 28803780, 35831314]; LIPA (BioGRID) [PMID 35831314]; LMNA (BioGRID) [PMID 24623722, 27676213, 29753763, 30419336]; LMO4 (IntAct) [PMID 26030842]; LRRC20 (IntAct) [PMID 26030842]; LRRC59 (IntAct) [PMID 26030842]; LRRK2 (IntAct) [PMID 24725412, 31046837]; LSP1 (IntAct) [PMID 26030842]; LUC7L2 (BioGRID) [PMID 35831314]; LYRM7 (IntAct) [PMID 26030842]; MAF1 (IntAct) [PMID 26030842]; MAGED1 (BioGRID) [PMID 24710624]; MAP1LC3A (IntAct) [PMID 20562859]; MAP1LC3B (IntAct) [PMID 20562859].
PCNA interacts with MAP2K1 (BioGRID) [PMID 27684187]; MAP2K2 (IntAct/BioGRID) [PMID 32707033]; MAP3K21 (IntAct/BioGRID) [PMID 32707033]; MAP3K7 (IntAct/BioGRID) [PMID 32707033]; MAPK14 (IntAct) [PMID 26030842]; MAPK15 (BioGRID) [PMID 20733054]; MAPT (IntAct) [PMID 26030842]; MAX (BIND) [PMID 12808131]; MBD1 (BioGRID) [PMID 15327775]; MCAM (IntAct) [PMID 26030842]; MCC (IntAct) [PMID 17353931]; MCL1 (IntAct/BioGRID) [PMID 10978339, 15554878, 26030842]; MCM2 (DIP/BioGRID) [PMID 21149733, 32900933]; MCM3 (DIP) [PMID 21149733]; MCM3AP (IntAct) [PMID 26030842]; MCM4 (DIP/BioGRID) [PMID 21149733, 24958773]; MCM5 (DIP) [PMID 21149733]; MCM6 (DIP) [PMID 21149733]; MCM7 (DIP/BioGRID) [PMID 21149733, 24958773, 32900933]; MDH2 (IntAct/BioGRID) [PMID 20849852]; MDM2 (BioGRID) [PMID 16861890, 20733054]; MED15 (IntAct) [PMID 26030842]; METTL1 (DIP) [PMID 26751069]; METTL9 (IntAct) [PMID 26030842]; MGMT (BioGRID) [PMID 16226712, 29510343].
PCNA interacts with MLH1 (BioGRID) [PMID 15225546, 16546997, 28439008, 32814904]; MLH3 (BioGRID) [PMID 32814904]; MME (IntAct/BioGRID) [PMID 17342744]; MOB3C (BioGRID) [PMID 37536630]; MOCS1 (IntAct) [PMID 26030842]; MPST (IntAct) [PMID 26030842]; MRPL4 (IntAct/BioGRID) [PMID 26496610]; MRPS25 (IntAct/BioGRID) [PMID 26496610]; MSH2 (BioGRID) [PMID 12171929, 15225546, 35831314]; MSH3 (BIND/IntAct/BioGRID/HPRD) [PMID 11005803, 11274057, 12171929, 25416956, 32296183]; MSH6 (BIND/IntAct/BioGRID/HPRD) [PMID 11005803, 11274057, 12171929, 15225546, 21725088, 22232658 and 6 more]; MSN (IntAct) [PMID 26030842]; MTMR3 (IntAct) [PMID 26030842]; MTOR (BioGRID) [PMID 22362778]; MUTYH (BIND/BioGRID/HPRD) [PMID 11092888, 26377631]; MYBBP1A (BIND/BioGRID/HPRD) [PMID 12171929]; MYBPC1 (IntAct) [PMID 26030842]; MYBPC2 (IntAct) [PMID 26030842]; MYC (BIND/BioGRID) [PMID 12808131, 29467282, 35013218, 36424410]; MYCN (BioGRID) [PMID 35013218]; MYCT1 (IntAct) [PMID 26030842]; MYL1 (IntAct) [PMID 26030842]; MYLK4 (IntAct/BioGRID) [PMID 32707033]; MYOM1 (IntAct) [PMID 26030842]; MYOM2 (IntAct) [PMID 26030842].
PCNA interacts with MYOZ1 (IntAct) [PMID 26030842]; MYSM1 (BioGRID) [PMID 32466590]; NAA40 (BioGRID) [PMID 33916271]; NACA2 (BioGRID) [PMID 26344197]; NAPA (IntAct) [PMID 28877994]; NAPG (IntAct) [PMID 28877994]; NATD1 (IntAct) [PMID 26030842]; NCR2 (IntAct) [PMID 22021614]; NDUFA10 (IntAct) [PMID 26030842]; NDUFS2 (IntAct) [PMID 26030842]; NDUFS8 (IntAct) [PMID 26030842]; NEB (IntAct) [PMID 26030842]; NEDD8 (IntAct/BioGRID) [PMID 18274552, 34642328]; NEK4 (IntAct/BioGRID) [PMID 25798074]; NEK7 (IntAct/BioGRID) [PMID 32707033]; NEXN (IntAct) [PMID 26030842]; NHSL3 (IntAct/BioGRID) [PMID 26496610]; NINL (BioGRID) [PMID 26485645]; NKIRAS2 (IntAct) [PMID 26030842]; NKX2-1 (BioGRID) [PMID 28192407]; NMRAL1 (BioGRID) [PMID 31796584]; NONO (BIND) [PMID 12171929]; NOP53 (IntAct) [PMID 26030842]; NOS1AP (IntAct/BioGRID) [PMID 26496610]; NR2C2 (BioGRID) [PMID 30463901].
PCNA interacts with NSD2 (BioGRID) [PMID 26771714]; NTHL1 (BioGRID) [PMID 15358233]; NTRK1 (BioGRID) [PMID 25921289]; NUDT4 (IntAct) [PMID 26030842]; NUP35 (BioGRID) [PMID 32344865]; NUP98 (IntAct) [PMID 26030842]; NUPR1 (BioGRID) [PMID 32780723]; NUTF2 (IntAct/BioGRID) [PMID 32296183]; OBSCN (IntAct/BioGRID) [PMID 26496610]; OBSL1 (BioGRID) [PMID 24711643]; OGN (IntAct) [PMID 26030842]; OLA1 (IntAct) [PMID 26030842]; OTUB1 (IntAct/BioGRID) [PMID 18954305, 26752685]; P4HB (BioGRID) [PMID 26344197]; PABPN1 (IntAct/BioGRID) [PMID 26496610]; PACSIN3 (BioGRID) [PMID 26344197]; PALB2 (IntAct) [PMID 24485656]; PARK7 (IntAct) [PMID 26030842]; PARP1 (BioGRID/HPRD) [PMID 12930846, 20129057, 20302655, 20303835, 21690293, 35013556]; PARP10 (BioGRID) [PMID 24695737]; PARPBP (BioGRID) [PMID 22153967]; PBX1 (BIND) [PMID 12520008]; PBX2 (BIND) [PMID 12520008]; PCDH7 (BioGRID) [PMID 36762613]; PCLAF (IntAct/BioGRID) [PMID 11313979, 16288740, 21628590, 21700221, 24958773, 26186194 and 4 more].